Organism: Mus musculus
Source: CellMarker 2.0
Tissue: Uterus
Condition: normal

Marker genes (3):
- Ptprc (protein tyrosine phosphatase receptor type C): experiment (PMID 35123575)
- Nkg7 (natural killer cell group 7 sequence): experiment (PMID 35123575)
- Cd69 (CD69 antigen): review (PMID 33272899)

Cell type: Natural killer cell, Uterus
Cell Ontology: CL:0000623
Papers: Multidimensional molecular controls defining NK/ILC6 identity in cancers. Seminars in immunology 2020 (PMID 33272899) | Single-cell analysis of mouse uterus at the invasion phase of embryo implantation. Cell & bioscience 2022 (PMID 35123575)
